Organism: Homo sapiens
Source: ChEA3 tissue library, retina
Content: genes co-expressed with the factor in samples of this tissue

Co-expressed genes (300):
LY6K, HOXC13, RP11-470B22.1, HOXA10, TNFSF9, H2AC19, CD70, ART1, MISP, HOXA13, C11orf86, HOXA11, CT83, ALPI, MAGEB2, ALPG, RPS24P17, CTC-295J13.3, MAGEA3, PSCA, HOXC11, ALPP, PAGE1, RP11-599B13.9, AKAP8P1,
PRSS21, CPS1, S100P, TLX3, PCSK9, OSBPL5, FOXN1, RAP2CP1, MRPS35P3, SPINK6, SLC12A3, C19orf33, HOXA10-HOXA9, BST2, PKP3, POU2AF2, AC087762.1, RP3-406C18.1, RP11-471M2.4, MAGEA6, PNKDP1, MAGEB6, IGFL1P1, MAGEA9, MFSD12,
GDA, RP11-736N17.9, RP11-762N20.1, EIF1P4, DUSP9, CCN5, TEKTIP1, RP11-144G6.13, NPY4R2, KCNK15, AC006130.4, IGHV1OR15-4, RP11-361C13.1, PTGES, RP11-748H22.1, AC092570.1, FGL1, SLC25A24P1, ZFHX3, TPT1P12, RP11-810P12.1, ABCC2, PRAC2, EPGN, PRR23A,
H3C15, H3C14, RP11-313M3.1, DNMT3L, PTMAP4, PRTN3, RPL18P13, RP1-169K13.3, RRM1, EPPK1, H4C9, IMPA2, MCRIP2P1, SSU72P6, CTD-2139B15.1, MSLNL, CD24P2, CAPG, PZP, H3C13, HOXA6, RP1-142F18.2, ANXA2R, RP1-85D24.1, MTND3P1,
CFD, ENPP7, RP11-666O2.4, CH17-38B12.4, ASS1P1, GJB3, GLP2R, SAPCD2P3, RP11-775A1.2, TESC, SNX18P2, CITED4, MAGEB17, EVPLL, TFRC, LGALS9B, RNY4P13, MYPN, STUM, AC016577.1, H2AC12, TMEM238, ANXA8, S100A4, CLDN7,
ECEL1P1, MSLN, CTB-159G17.4, HOXC5, NXPE2, RP11-460N20.3, HTATIP2, ECEL1P3, H3C10, NPY4R, MYZAP, H3C4, PDE1A, HMGN1P16, PDCD6, EBP, SSU72L4, EN2, RHOG, AVPI1, SLC7A5P2, ATP5MC1P6, CARD10, FZD10, GCHFR,
RHOV, RP1-4G17.5, RP11-589M2.1, RNF182, SNRPCP5, H2BC7, RP11-712L6.8, CTD-3222D19.2, AC009133.22, H3P26, H4C11, AL022578.1, H2BC12, H4C14, H2AJ, OXCT1, PASD1, RP11-448K10.1, AGFG2, RPS2P25, MYC, OR51R1P, NKX2-3, CH507-9B2.2, CTD-2165H16.3,
DNPH1, AL022344.2, RP11-145E5.5, VTI1BP4, CTC-479C5.11, OTULINL, HPDL, SOX17, RP13-766D20.1, CDYL2, PITX1, PRDM15, ZBTB45P2, RP11-864G5.8, RNF223, DDIT4, BARHL1, LENG9, MAGEA12, SLC43A3, SACK1A, OAS1, H2BC15, HOXC9, P2RX5,
H1-1, RP11-354B3.1, HMX3, CTD-2138O14.1, ZNF831, NPR1, H3C9P, TMPRSS3, BRIX1, CBY3, GKN2, MRPL36, TSR1, MCAT, ACP4, CALHM3, SPINK13, FOXL2, CDA, HOXB7, BIK, NPNT, RP11-718M20.5, PRPS2, H3C8,
HMG20B, GAL, H2BC17, MCM2, NOTUM, SERPINB5, RP3-363L9.1, CYB5B, SEC14L4, PRR25, RP11-864G5.7, SYT12, SSTR1, CTD-2522E6.4, MRM3, HNRNPA1P33, GPATCH4, PGAP2, RP11-350O14.18, EIF2S3, PIM3, H4C16, LRFN4, SRMS, AC007326.1,
TMEM106C, GEMIN4, HOXB6, NUP98, CHAF1A, H2BC9, CIMAP1B, RP11-343C2.10, PC, ZNF354B, TCFL5, RP11-9M16.3, SBK3, RP11-1223D19.6, JUP, CU104787.1, RPL8, RP11-507F16.1, AP000358.5, RPS4XP12, AC007136.1, MTG2, SIK1, RP11-155N3.4, RNF225,
HOXA9, DNAJC21, NDRG1, CTC-429P9.4, KAZALD1, HRCT1, PPAN, RP11-573D15.1, RP11-447H19.4, FEN1, BRINP3, ALOX12B, LONRF3, SLC27A2, NME1P1, HOXC6, SAMD9, H2AC13, TRAF2, SDHA, CEP72, HSD17B10, H2AC21, TINCR, RP11-298A10.2

Transcription factor: HOXC10 (homeobox C10)
